Compound: EMATE
Species: Homo sapiens
Database: Probes & Drugs

Targets (10):
- CA1 (carbonic anhydrase 1): biochemical pActivity 7.43
- CA2 (carbonic anhydrase 2): biochemical pActivity 8.0
- CA3 (carbonic anhydrase 3): biochemical pActivity 4.91
- CA4 (carbonic anhydrase 4): biochemical pActivity 5.98
- CA6 (carbonic anhydrase 6): biochemical pActivity 5.73
- CA9 (carbonic anhydrase 9): biochemical pActivity 7.52
- ESR1 (estrogen receptor 1): biochemical pActivity 5.58
- ESR2 (estrogen receptor 2): biochemical pActivity 5.43
- STS (steroid sulfatase): covalent; biochemical pActivity 6.78; cellular pActivity 8.49
- TUBA1A (tubulin alpha 1a): biochemical pActivity 4.59
